Organism: Homo sapiens
Source: Harmonizome dataset COSMIC Cell Line Gene CNV Profiles
Set type: cell line
Association: gene-cell line associations by copy number variation of gene across cell lines
Measurement: copy number variation by microarray

Low copy number (4):
- MIR1233-2 (microRNA 1233-2)
- GOLGA8B (golgin A8 family member B)
- TOP2B (DNA topoisomerase II beta)
- EEF1DP3 (eukaryotic translation elongation factor 1 delta pseudogene 3)

Set: DJM-1
A immortal human zone of skin-derived cell line cell that has the characteristics: Malignant trichilemmal cyst cells. Strongly laminin positive on cell surface. Serum-free culturable. (Cell Line Ontology, CLO_0050680)
